MYC-20876797-MEDULLOBLASTOMA-HUMAN
Homo sapiens, Harmonizome dataset ChEA Transcription Factor Binding Site Profiles

Study: PMID:20876797
Set type: transcription factor binding site profile
Association: gene-transcription factor binding site profile associations from low-throughput or high-throughput transcription factor functional studies
Measurement: association by data aggregation

Genes (1326):
HHAT, CACNA1C, ZNF638, HTR2A, HOXC11, ZNF224, STAG1, FAM186B, CBFB, CRH, COL5A2, GALNTL6, EMC7, GPR161, AP3S2, VWC2, PNMA2, IPO8, MTRF1, PAX5, SZRD1, AEBP2, MRPS28, KRR1, OSBP,
CENPQ, FBXW11, BCL2L1, MET, MEGF10, STMN1, OR4D11, NAPA, ZDHHC7, FBXO5, SLC18B1, DYNLL1, ENC1, PTAFR, RNF141, CABP1, PLEKHG3, ERBB4, MAEA, BTNL3, REL, PLPP3, MRPL41, MATN1, GPALPP1,
KCNJ3, MMUT, ZNF517, PTHLH, DOCK1, CCDC190, ASB17, ZNF473CR, POP5, TPD52, FOSB, SLC35D1, LARS1, DRD5, DYNC2I1, PDE9A, CTNNA3, SPATA21, C1orf53, TMF1, RALGAPA2, GSC, CETN3, NBEA, ZCCHC4,
CCDC180, POU4F3, USP34, ZIC1, PMCHL1, ZNF605, TRPM3, YWHAZ, PTPN22, STXBP5, TSEN34, GATA4, ATP5MJ, FN3KRP, GSTA4, GLRA3, MAFG, NAALADL2, ITGA8, SHOX2, TTC21A, XYLT1, KCTD4, CABS1, C6orf141,
HAAO, KIDINS220, AAAS, FBXL13, INF2, CSRP2, SPTSSB, NPNT, ZNF197, ZFP36L2, DISP1, MGST2, ANKRD12, CHRNB4, TGDS, GFRA2, PGBD4, MC5R, MTNR1B, NR3C2, PENK, CLEC3A, NTRK2, ADAMTS16, SATB1,
RTL4, SKP1, GNL1, ACKR3, KHDRBS1, NIPAL1, PTGER4, LRRC17, MORN3, TADA3, PLEKHA1, DTNA, GPX5, ZNF34, MAST1, TYW2, INTS12, RNF44, TAL2, AGBL3, SCGN, SERINC1, SHH, ZBTB24, TDRD3,
ADGRL3, NASP, BLOC1S6, CLPB, PPP1R3A, SEPTIN2, ATG4C, FSD1L, PTPN2, SMARCA2, BEST4, MTPN, GRAMD2B, HOXB1, ZNF681, CIMIP1, TPX2, CDON, TRIM27, GRB14, FBXO42, CDH13, CYB5R4, SLC30A4, TBC1D14,
KBTBD6, SLITRK1, THRB, IRX6, PALS1, RPS27, PROK2, ESPL1, G3BP2, WNK1, ATP12A, ALDH7A1, ADCY9, TP53RK, EXTL3, DROSHA, PSMG1, ZNF322P1, HSD17B14, FCGR1A, LINC03124, SCRG1, HGS, MLLT3, RBMX,
URI1, MINAR1, NKX2-5, LRRC28, TNRC6C, SERBP1, BCKDHB, GPR160, RCAN3, MRPL39, CHRM3, TBC1D22A, JARID2, STKLD1, GOLGA5, SFI1, ASB7, VRK2, ZBTB18, NFATC1, TEAD1, TMEM234, PLAAT2, CAMKMT, KCNH8,
GNLY, PYCARD, LHX9, PPEF1, KCNH1, HTR2C, PPP1R13B, AP5Z1, SETBP1, GABRG1, FZD3, SHQ1, ACADL, CHFR, GRM8, EMX2, OR1F1, C18orf54, SUMO1, HAUS3, RGMA, SF3B5, KCNV1, NSUN3, GPC5,
SLC25A4, CCDC7, SLC6A15, LIG4, SHMT2, CDH12, KIZ, ZNF143, TAF5L, SRSF10, PRICKLE1, SORCS2, LRRTM3, PPARG, KPNA3, TRAPPC8, CRISPLD2, GALNS, PTPRC, GSTA1, DEUP1, PRKAA2, MAP1LC3C, DNASE2, XYLT2,
TDRD6, CRB2, PLEKHA5, CRPPA, BLOC1S5, NTF3, SAE1, TXN2, ADAMTS5, FMR1NB, RPS12, FRRS1, CHD2, TRIM2, BCL11B, MDH2, MKRN2, ANKRD20A3P, RPS9, MANEA, RIPPLY2, ZNF541, DDN, SEC61A2, VIP,
ADAMTS13, SFTPD, CAV1, SMAD4, AGTR1, CST7, ABTB3, IQGAP3, PITPNB, ELMOD1, AGPAT4-IT1, CDHR2, IRAK2, HDLBP, CHORDC1, ZCCHC2, LTBR, ERLIN1, DAGLA, RHOF, MAU2, CDX2, PRKCQ, GALNT14, NR2F1,
PPIAL4A, MELK, USP29, CSMD3, ST8SIA3, NFIX, HAVCR2, ZNF502, RPE, CSN3, PDX1, RPRM, MANSC1, CAMK1, ZNF260, EME1, SRRM1, AGA, YAF2, FXYD7, IDS, RGS13, MED7, ST7, HTRA1,
FBXO11, ZNF334, ARSK, TRH, CERK, IRX1, ZFPM1, ADRA1A, ADGRB3, LRCH1, ZC4H2, EIF2A, FARS2, GGH, PSMB1, PSMA6, ATOH8, SLC30A10, CDY1, ERCC1, CENPU, CAMTA1, ZNF234, CAPZA2, RAB13,
ZFY, EPM2A, NAT2, ELP4, POLI, LONRF2, RGS18, MACROD2, VIPR2, DAP, GATM, XKR3, TRIM16L, GSTP1, TRAPPC2L, FAS, DOCK8-AS1, E2F5, POU3F1, PER1, TRAFD1, EZH1, PBOV1, LMX1B, ATP9A,
ABCG8, UGT2B7, SYF2, TMEM39A, SCOC, RNF123, RAB28, PCDH15, H2BC10, UVSSA, RPL7, GPR78, RALGAPA1, ZNF579, RSRC1, NLGN1, TBC1D32, ESYT2, CIDEA, IRS4, ZNF646, NR5A2, SHCBP1, NUDCD3, NDUFS8,
FAM167B, NUP155, BCL2A1, MCTP2, PYDC1, DCT, BRWD1, RAB33A, ID2, RXRG, NUDT4, TTLL3, MRPS9, SELENOT, OPCML, FANCL, ADGRB2, TAFA2, BDNF, SLC4A3, ICAM4, MTMR8, PRORP, CD1D, HES1,
TMEM18, CAPZA1, TRPC3, SIRT7, FOXP1, DHX15, BTNL9, SPOCK3, MYOM3, TIPARP, SLC28A1, ZNF35, ZDHHC17, TNFSF4, EPHA7, SLC4A9, PPP2CA, GMPPB, NFIA, FRMPD4, PNPLA8, UNC45A, KCNJ2, NAV1, PARVA,
LDLRAD2, ZNF407, TRAPPC3, MCHR1, MMP2, EDIL3, DCANP1, ZNF281, EPS8L1, ZNF225, ZNF471, RPSA, TGFBR3, FGF18, HEY1, GBE1, HSBP1, BRMS1L, ANAPC4, AKT3, LRPPRC, DOK4, WNT2, RFC3, RPS4Y1,
PCDH10, C9orf153, KIAA0513, TPM1, CNTN4, STAMBPL1, PUS3, TLCD1, NDUFV2, ANKS1A, ZNF230, CHUK, UBE2E3, CCDC60, ELAC1, KANK1, TGFBR2, CYTH1, KLK4, CCR8, FOXD2, NR4A1, GYPA, PPCS, TBPL1,
HOXC13, SIPA1, RPL21, KCND3, MAN1A2, PGBD5, FKTN, RPS29, RASEF, STOML1, GORASP1, ARHGAP6, WDR75, ADAM2, ST8SIA1, REXO4, PGD, PRKN, HAND2, KHDC3L, PSD3, POLR2E, ATG101, GPHN, PROK1,
TCF3, CDC7, ALDH3B2, NDUFAF5, MYO1A, LRATD1, HERC1, SEH1L, FMNL3, TIPRL, ZIM2, CHODL, PDE8A, RAB8B, C5, FECH, HOXB2, RAB35, MTCL1, DMRT3, RHAG, RAB34, CCDC17, DNM3, VKORC1,
EGLN3, KPNA4, PHAF1, GUCY2F, TPTE, GATB, C1QTNF8, CHRNA7, TMBIM6, SALL4, PPP1R12C, NELL2, OLFM4, ZNF589, PDCD6, TNPO2, SYT7, SOHLH2, GALNT13, SEMA5B, NMD3, WDR27, PABPC1, LYVE1, PPRC1,
DUOX2, HOXC10, RPS6KA1, NME6, WWOX, ANPEP, RNMT, ARL14, KCNAB1, RFX7, MAN1A1, LAMTOR5, SVOP, PELO, MYO16, TMEM45A, CDH11, PEX13, ITGAM, LYSMD3, TDRD9, TMEM39B, TATDN2, USP30, TBX19,
GATAD2A, PDGFRA, SP7, DCUN1D5, PLAAT3, TRIB2, CYGB, RDH8, COPS8, LOXL1, OSBPL11, PPP1R36, EIF4ENIF1, GRPEL1, RUNX3, SLC18A3, ZIC5, FOXRED1, ADPGK, ZNF563, RASSF3, SLC17A7, HACD4, ZNF536, LSP1,
ME2, SPATA19, TSEN2, APPL1, DAB2, GTF2F2, FBXW7, HMGB2, TUT7, NOTCH1, RAP1GDS1, USP12, PSIP1, BRDT, COPS2, FSIP1, WNT10B, MARK1, GTPBP8, SLC10A1, C2CD4A, RNASE4, ZNF100, ARV1, H4C7,
RNF39, MIER1, GALNT7, CALCOCO1, MPHOSPH10, SYN1, DIP, IGSF11, SOX8, INSIG1, CILK1, BAGE3, HHIP, RPL38, WDR4, PLCB4, TFAP2C, HNRNPR, HEXB, RPS27L, ESD, MBD2, ZPLD1, FOLH1, CLIC4,
RAB8A, TRIM43, DNAJB6, AGL, IRS2, STEAP1, TENT5A, GALNT2, LSM12, BCL11A, MAP7D1, SLC25A52, NOL4, RNF122, ONECUT2, E2F7, NTMT1, DUS4L, RCOR3, TXK, CLASP2, BCAT2, CDKN2C, SPO11, CDH8,
DYSF, SCAND3, FAH, THOC1, GCLC, TFAP4, CDC123, ZNF223, POSTN, FZD7, SH3GL1, MBP, TRIM67, DAPK2, NEDD4, ZIC4, ST6GALNAC3, MRO, CIT, KIF9, CNTN6, TMEM254, SEMA3A, FUT9, GPATCH2L,
TSPAN12, TNFSF18, SRFBP1, ASCL4, RHCG, CCDC178, GARIN3, COL25A1, USP36, USP48, SLC16A4, OPA1, ALOXE3, SLIT2, REEP1, DBX2, ZNF213, ZCRB1, PDCD6IP, CDKN3, NKX6-1, EN2, CHCHD2, DENND1A, LCTL,
CTTNBP2NL, GNPDA2, EPC1, EYA3, MTFP1, FBXW12, TCF21, MEF2D, GPR150, WDR48, IDO1, TPM4, GMPS, THBS2, WNT1, SH3GL2, LMO7, LHX8, BMP4, NTN4, PKIB, PRKD1, WDSUB1, BOC, H2BC9,
NOX3, SDR16C5, TAF11, EBPL, FLRT3, DAO, CEP170, PPIC, VHL, SDK1, PPARGC1A, TNFRSF13C, FAF1, RCN1, GOT2, TRPS1, TMTC1, ADAMTS19, EIF4E3, PRTG, NRN1, NAA16, CCND1, CHIT1, NINJ2,
CLINT1, NCOA7, DOCK7, TOMM70, ABHD5, CAPRIN2, IGFBPL1, ZFAND6, THBS1, TMEM259, H3C8, COL19A1, TCAIM, ADAMTS1, ARFGEF3, GARIN2, GNS, C21orf91, RPS8, SLC39A10, ATF2, SKIC3, SLC35G6, HAO1, MRPS6,
BNC2, DNAJB14, GSTA5, NEGR1, GPNMB, CACNA1H, IFNAR2, SPR, GPATCH11, PTP4A2, ITM2B, NPAS1, LOX, DUS3L, ESRRB, CPZ, AGTRAP, TIRAP, GALR1, NEU2, MAP3K6, PYCR1, RTN3, WDR72, MRPL35,
APP, PCCB, FLYWCH1, PLAGL1, ZNF436, COX6B2, WBP4, SYT15, ZNF254, TSPAN5, DOCK8, CARS1, SIX6, ANKEF1, DBNL, BCL2, MMAA, UXS1, ANKHD1, TMEFF2, TANC1, ZCWPW2, CNN2, FBXO28, ALCAM,
DIRAS2, TRMT1, ERICH6, SRSF5, CNTNAP1, ATP5F1C, PHAX, NLGN4X, EEA1, MCHR2, LAT, TMPRSS15, DMRT2, HOXD8, CHAF1A, UPK3B, SCN7A, PTPRU, UQCR11, ARL11, H1-3, SCG2, ARHGEF9, PNRC2, ZFAND4,
IMMT, FOXN2, IP6K1, DCUN1D4, EGFL7, NAP1L1, H4C6, NOX5, AKR1A1, PAG1, SCNN1A, SPRY3, HOXD13, PAFAH2, MTHFS, UGT2B11, ACO1, TAF1B, ERI1, NRTN, XCL2, ADAMTS7, NECTIN3, FLJ45079, CCP110,
PDE3A, CCR10, RRP12, TTPA, PDGFD, CFAP44, UNC5D, NCAM2, TARS3, SEC61G, TFAP2A, ANP32A, RRAGC, HOOK3, ARHGAP18, PABPC1P2, LZTS1, CDH23, ANKRD30A, RASL11A, FAM135A, ATCAY, AGPS, TMED3, HOXB3,
ECRG4, RNF125, LGI4, ARHGAP35, ZNF587, KBTBD7, PERP, XRCC5, SLC44A5, SFXN5, C1orf87, CAMK2B, RAB11FIP2, ADAMTS20, TBC1D2B, C2CD5, RPLP1, CSNK1G3, VPS33B, TTC23, RAB40B, SUSD6, PRDM13, BANP, PAX6,
COXFA4L3, SFSWAP, VPS13C, ABCA7, SLC13A3, GPC6, FBXO9, FHIT, YWHAQ, EPHB4, LMBRD1, MN1, AFG2B, RPL23A, SPICE1, SPDYE1, SLC1A6, MATK, KIF1B, PCDH7, SFT2D2, EMX1, SI, NLRP1, ADGRG5,
ZNF44, SNAPC3, GRAP, NXPH4, PGBD3, IGF2BP3, RAB3GAP2, H2AC1, CH25H, ZNF222, RS1, GAB4, FSHB, KCTD12, CACNB2, HESX1, PTPN23, SSR3, STX11, DLL1, ZPBP, POGLUT1, MRPL27, LRP1, ING4,
RNF10, EIF3I, MORF4L1, EXOC2, ADAM29, IL11, CALD1, BLTP3A, COL5A3, RPP21, TXNDC5, PLSCR1, AMY1A, PTPRN2, RORA, CLYBL, CD27, NUDT17, MYG1, ANKRD30BP2, USP15, MRPL23, CLN5, HSD17B7, RELA,
AMPD3, NCK2, SLC26A4, METTL13, LMX1A, B3GALNT1, SPTSSA, PODXL, CDC14A, TGIF2LY, MXD4, ALKBH8, ZBTB43, OSBPL5, ARL8B, TENT5C, ARIH1, SEC14L2, PDE2A, RSBN1, CPN2, MAML3, PRC1, ATP9B, ASB14,
ARHGEF11, GADD45A, ELOVL5, KLK2, INSM1, CHRNA1, FOCAD, ICAM5, RGR, PRDM4, NSMF, SH3BGRL, HARS2, LYPLAL1, MMP25, BRINP3, TIMM8B, SEMA3D, TRIM31, LHFPL1, GUF1, SERPINA13P, AFF2, ISOC1, MOV10,
MARCHF3, LDB1, ATG16L1, SH2D4B, BMAL1, NAB2, ALG6, ARHGAP31, ST6GALNAC2, C9orf50, DNAH9, BTN1A1, ZNF136, ZEB2, DCLK1, XPO1, NDUFV3, DIAPH3, SNAP25, RGS2, PFDN5, DICER1, HEY2, ARID1A, FRAT2,
URB2, ZP4, KCND2, MTAP, AADAT, RAB11FIP5, LRRIQ1, DPH7, ZNF417, SMYD5, KIF2C, LINC02913, ZNF704, PAPOLG, COLEC12, TTYH2, MRPS31, ERCC6, ARHGAP45, ARL14EP, POLR3C, CREB3L1, CHRM2, FOXP2, ACACB,
ZNF322, LACTB, SMCO4, DDX25, OLIG1, TBK1, RNF170, ASB12, ATP5MC3, ZNF384, TLE3, TNNT3, PRKAB1, HOXA7, TMEM101, SLC12A9, GSX1, RARB, PTPRK, SLC8A1, KIT, FLT3, GRM7, VAMP4, SLITRK6,
SLC11A1, ENOX1, FAM171A1, LCORL, EED, CCDC171, CHRM5, PHF21A, BPGM, SFMBT2, ACP4, TTC39B, TMX4, RDH13, GPHRA, ARRDC3, LNPK, GJA1, ANXA10, STK10, LCLAT1, LPIN1, PALMD, SP8, UGT2B28,
AHRR, BMP2, PLCB1, FOXD3, EDEM1, SEL1L, PDIA5, ADGRG7, ANK1, GLT1D1, NAA25, SMAD1, FAM89A, SYT4, NEUROG1, ALOX5, COL9A1, LRRTM4, CHN1, ACSL1, GABPA, CHSY3, ATOSB, SIX1, SNRPF,
LYRM4, MYO10, MARCHF8, DPYSL2, PLD5, NEIL2, CSNK1A1L, BCAP29, FIGN, JAG1, TMEM106A, LYL1, PPM1B, MPPED2, UNC13B, THAP5, CFP, SMAD6, POLN, PAX1, ZNF667, CEP15, PDZD8, MALSU1, COQ5,
ZNF706, HOXD4, OLFM2, CYP39A1, DUSP16, FDFT1, GLIPR1, PNKD, MSL3, TBL1XR1, ROBO3, DNAJC8, AIFM1, BTBD10, DCP1B, KIRREL1, MLXIP, HLA-E, SLC25A15, IPO7, KDR, BORCS5, ZFP64, PML, EPHA4,
CDH6, STC2, RTCA, G2E3, GRHL1, PWP1, H2AZ1, NCMAP, DYRK2, RB1, CA5A, RMP64, RNF139, CCNH, TNFAIP3, SYNDIG1, ST6GALNAC5, RAE1, FGF7P6, ZNF675, MAP3K7, ADAM18, ATP6V1D, CTNND2, SLC16A7,
HS3ST1
